Organism: Mus musculus
Source: Alliance of Genome Resources disease annotations
Evidence codes: IEA electronic annotation

Associated genes (1):
- Afg2b (AFG2 AAA ATPase homolog B): implicated via orthology, IEA based on AFG2B (Hsa)

Disease: autosomal recessive nonsyndromic deafness 119
An autosomal recessive nonsyndromic deafness characterized by mild to profound sensorineural hearing loss that has material basis in compound heterozygous mutation in the AFG2B gene on chromosome 15q21.
Identifier: DOID:0070673
Synonyms: autosomal recessive deafness 119; DFNB119; HEARING LOSS, AUTOSOMAL RECESSIVE 119
Parent terms: is a autosomal recessive nonsyndromic deafness
